Organism: Homo sapiens
Source: Human Phenotype Ontology gene annotations

Genes with this phenotype in their diseases (1):
- MT-TT (mitochondrially encoded tRNA threonine): Mitochondrial Myopathy, Lethal Infantile (OMIM:551000)

Phenotype: Lethal infantile mitochondrial myopathy
Identifier: HP:0009069
Parent terms: is a Mitochondrial myopathy
